GO term: regulation of ATP metabolic process
Species: Gallus gallus
Database: Gene Ontology annotations
Description: Any process that modulates the frequency, rate or extent of ATP metabolic process.
Identifier: GO:1903578
Synonyms: regulation of ATP metabolism
Parent terms: is a regulation of purine nucleotide metabolic process
Regulates: regulates ATP metabolic process
Child terms with annotated genes: regulation of glycolytic process (29); negative regulation of ATP metabolic process (15); positive regulation of ATP metabolic process (10); regulation of ATP biosynthetic process (5)
Aspect: biological process
Evidence codes: IEA electronic annotation

Genes annotated directly (1):
- DNM1L (dynamin 1 like): involved in, IEA

Further genes annotated to more specific terms (35):
- A0A3Q2U7S5
- AAED1 (AhpC/TSA antioxidant enzyme domain containing 1)
- APP (amyloid beta precursor protein)
- ATPSCKMT (ATP synthase c subunit lysine N-methyltransferase)
- CBFA2T3 (CBFA2/RUNX1 translocation partner 3)
- EIF6 (eukaryotic translation initiation factor 6)
- EP300 (E1A binding protein p300)
- FAM173A (family with sequence similarity 173 member A)
- FBP1 (fructose-bisphosphatase 1)
- FIS1 (fission, mitochondrial 1)
- FLCN (folliculin)
- GPR50 (G protein-coupled receptor 50)
- HIF1A (hypoxia inducible factor 1 alpha subunit)
- IGF1 (insulin like growth factor 1)
- INSR (insulin receptor)
- JMJD8 (jumonji domain containing 8)
- MLXIPL (MLX interacting protein like)
- MTNR1A (melatonin receptor 1A)
- MTNR1B (melatonin receptor 1B)
- NCOR1 (nuclear receptor corepressor 1)
- OGT (O-linked N-acetylglucosamine (GlcNAc) transferase)
- P2RX7 (purinergic receptor P2X 7)
- PARP1 (poly(ADP-ribose) polymerase 1)
- PFKFB1 (6-phosphofructo-2-kinase/fructose-2,6-biphosphatase 1)
- PID1 (phosphotyrosine interaction domain containing 1)
- PPARA (peroxisome proliferator activated receptor alpha)
- PPP2CA (protein phosphatase 2 catalytic subunit alpha)
- PRKAG1 (protein kinase AMP-activated non-catalytic subunit gamma 1)
- PRKAG2 (protein kinase AMP-activated non-catalytic subunit gamma 2)
- PSEN1 (presenilin 1)
- SLC2A6 (solute carrier family 2 member 6)
- SRC (SRC proto-oncogene, non-receptor tyrosine kinase)
- TIGAR (TP53 induced glycolysis regulatory phosphatase)
- TRIM63 (tripartite motif containing 63)
- UCHL1 (ubiquitin C-terminal hydrolase L1)
